septin ring assembly
Rattus norvegicus, Gene Ontology annotations

The aggregation, arrangement and bonding together of septins and associated proteins to form an organized structure resembling a ring at the cell cortex.

Identifier: GO:0000921
Parent terms: is a septin ring organization; is a protein-containing complex assembly; is a membraneless organelle assembly
Aspect: biological process
Evidence codes: IEA electronic annotation; ISO sequence orthology

Genes annotated directly (1):
- Septin12 (septin 12): involved in, IEA; ISO
